Cell type: Cartilage cell, Bone
Species: Mus musculus
Database: CellMarker 2.0
Cell Ontology: CL:0000138
Papers: Transcriptional profiling of mESC-derived tendon and fibrocartilage cell fate switch. Nature communications 2021 (PMID 34244516)
Tissue: Bone
Condition: normal

Marker genes (2):
- Sox9 (SRY (sex determining region Y)-box 9): experiment (PMID 34244516)
- Col2a1 (collagen, type II, alpha 1): experiment (PMID 34244516)
